Organism: Caenorhabditis elegans
Source: WormBase development annotations

Genes expressed at this stage: WBPaper00040986 (112):
- alr-1 (Homeobox ARX homolog alr-1)
- aptf-4 (Transcription factor aptf-4)
- attf-2 (AT hook Transcription Factor family)
- attf-4 (AT hook-containing protein attf-4)
- B0310.2 (C2H2-type domain-containing protein;Putative zinc finger protein B0310.2)
- C25D7.10 (TPT domain-containing protein)
- C50F7.5 (Basic proline-rich protein)
- cdc-5L (Cell division cycle 5-like protein)
- ceh-16 (Homeobox protein engrailed-like ceh-16)
- ceh-21 (Homeobox protein ceh-21)
- ceh-27 (Homeobox domain-containing protein)
- ceh-36 (Homeobox protein ceh-36)
- ceh-41 (Homeobox domain-containing protein)
- ceh-43 (Homeobox domain-containing protein;Homeobox protein ceh-43)
- ceh-6 (Homeobox protein ceh-6)
- cep-1 (Transcription factor cep-1)
- cnd-1 (Neurogenic differentiation factor 1)
- cwn-1 (Protein Wnt-1)
- dhhc-10 (Palmitoyltransferase)
- die-1 (C2H2-type domain-containing protein)
- dmd-4 (Doublesex- and mab-3-related transcription factor dmd-4)
- dpl-1 (Transcription factor dpl-1)
- dpy-31 (Zinc metalloproteinase dpy-31)
- dsl-1 (Delta-like protein dsl-1)
- eef-1A.1 (Elongation factor 1-alpha)
- egl-27 (Egg-laying defective protein 27;GATA-type domain-containing protein)
- egl-5 (Homeobox protein egl-5)
- elt-1 (GATA-type domain-containing protein;Transcription factor elt-1)
- elt-2 (Transcription factor elt-2)
- elt-6 (Transcription factor elt-6)
- eor-1 (C2H2-type domain-containing protein;Zinc finger protein)
- F16B12.6 (DUF7747 domain-containing protein)
- F21D5.9 (C2H2-type domain-containing protein)
- fkh-4 (Forkhead box protein fkh-4)
- gadr-1 (pseudo)
- glp-1 (glp-1/Notch intracellular domain)
- his-72 (Histone H3.3 type 2)
- hlh-1 (Myoblast determination protein 1 homolog)
- hlh-16 (BHLH domain-containing protein)
- hlh-26 (Helix-loop-helix protein 26)
- hlh-3 (Helix-loop-helix protein 3)
- hmg-1.2 (High mobility group protein 1.2)
- hmg-11 (HMG)
- hnd-1 (Hand transcription factor 1)
- hsp-3 (Heat shock 70 kDa protein C)
- irx-1 (Putative iroquois-class homeodomain protein irx-1)
- isw-1 (Chromatin-remodeling complex ATPase chain isw-1)
- lgmn-1 (legumain)
- lin-1 (ETS domain-containing protein)
- lin-11 (Protein lin-11)
- lin-13 (Zinc finger protein lin-13)
- lin-26 (Transcription factor lin-26)
- lin-32 (Protein lin-32)
- lin-39 (Homeobox protein lin-39)
- lir-2 (C2H2-type domain-containing protein)
- lsy-27 (Zinc finger protein lsy-27)
- mab-5 (Homeobox protein mab-5)
- madf-10 (MADF domain-containing protein)
- mel-28 (Protein mel-28)
- mep-1 (MOG interacting and ectopic P-granules protein 1)
- mir-57 (ncRNA)
- mml-1 (BHLH domain-containing protein;Protein WBSCR14 homolog)
- mnm-2 (Zinc finger protein mnm-2)
- moe-3 (CCCH-type zinc finger protein moe-3)
- myrf-2 (Myelin regulatory factor homolog 2, N-terminal)
- nfyb-1 (Nuclear transcription factor Y subunit nfyb-1)
- nhr-171 (Nuclear receptor domain-containing protein)
- nhr-2 (Nuclear hormone receptor family member nhr-2)
- nhr-23 (Nuclear hormone receptor family member nhr-23)
- nhr-25 (Nuclear hormone receptor family member nhr-25)
- nhr-49 (NR LBD domain-containing protein;Nuclear hormone receptor family member nhr-49)
- nhr-57 (Nuclear hormone receptor family member nhr-57)
- nhr-67 (Nuclear hormone receptor family member nhr-67)
- nhr-68 (NR LBD domain-containing protein;Nuclear hormone receptor family member nhr-68)
- nhr-69 (Nuclear hormone receptor family member nhr-69)
- nhr-79 (Nuclear hormone receptor family member nhr-79;Nuclear receptor domain-containing protein)
- nob-1 (Homeobox protein nob-1)
- pal-1 (Homeobox protein pal-1)
- pax-3 (Paired box protein 3 homolog)
- pbrm-1 (Bromo domain-containing protein;HMG box domain-containing protein)
- pes-1 (Forkhead box protein pes-1)
- pgp-2 (ABC-type xenobiotic transporter)
- pgp-3 (Multidrug resistance protein pgp-3)
- pha-4 (Defective pharyngeal development protein 4)
- pros-1 (Homeobox protein prospero homolog 1)
- R144.3 (C2H2-type domain-containing protein)
- rad-54.L2 (Helicase ARIP4;Helicase ATP-binding domain-containing protein)
- rbm-26 (C3H1-type domain-containing protein;RRM domain-containing protein)
- ref-1 (Regulator of fusion ref-1)
- ref-2 (Zinc finger transcription factor ref-2)
- saeg-2 (Suppressor of activated egl-4 protein 2)
- sdz-28 (BTB domain-containing protein)
- sdz-38 (C2H2-type domain-containing protein)
- sea-1 (T-box transcription factor 18)
- skr-8 (Skp1-related protein)
- sma-9 (Transcription factor sma-9)
- sup-37 (C2H2-type domain-containing protein)
- swsn-7 (ARID domain-containing protein;SWI/SNF chromatin remodeling complex subunit swsn-7)
- T22C8.3 (C2H2-type domain-containing protein)
- tbx-11 (Putative T-box protein 11)
- tbx-35 (T-box transcription factor tbx-35)
- tbx-38 (T-box protein 38)
- tbx-8 (T-box transcription factor tbx-8)
- tbx-9 (T-box transcription factor tbx-9)
- tlp-1 (Zinc finger protein tlp-1)
- tps-2 (Alpha,alpha-trehalose-phosphate synthase;Trehalose-6-phosphate phosphatase C-terminal domain-containing protein)
- ttx-3 (LIM/homeobox protein ttx-3)
- unc-130 (Forkhead box protein unc-130)
- vab-7 (Homeobox protein vab-7)
- zip-8 (bZIP transcription factor 8)
- zip-9 (BZIP domain-containing protein)
- ZK185.1 (C2H2-type domain-containing protein;Coiled-coil domain-containing protein 52)

Life stage: 209 min post first-cleavage Ce
The time period encompassing the 209th minute post first cleavage at 20 Centigrade with respect to Sulston's lineage tree.
Identifier: WBls:0000320
Parent terms: is a occurrent; is a C. elegans life stage occurring during gastrulation; part of gastrulating embryo Ce
